# decreased microtubule polymerization or depolymerization

Organism: Schizosaccharomyces pombe
Source: PomBase single-locus phenotype annotations

A cellular process phenotype observed in the vegetative growth phase of the life cycle in which microtubule polymerization or depolymerization, by the addition or removal of tubulin dimers respectively, occurs to a lesser extent than normal. Microtubules are thus less dynamic than normal.

Genes whose perturbation gives this phenotype (4):
- ask1 (DASH complex subunit Ask1): ask1delta (deletion, microscopy) PMID:20624975
- atb2 (tubulin alpha 2): atb2-983 (amino_acid_mutation, Not assayed or wild type, cell growth assay) PMID:16394105
- mcp1 (protein mcp1): mcp1delta (deletion, microscopy) PMID:24530531
- peg1 (CLASP family microtubule-associated protein): cls1-36 (unknown, Not assayed or wild type, microscopy) PMID:18061564

Identifier: FYPO:0000904
Synonyms: decreased microtubule polymerisation or depolymerisation; decreased microtubule polymerization or depolymerization during vegetative growth; reduced microtubule polymerization or depolymerization
Parent terms: is a abnormal microtubule cytoskeleton organization during vegetative growth
